oculopharyngeal muscular dystrophy
Homo sapiens, GenCC gene-disease validity submissions

Identifier: MONDO:0008116

Genes (2):
- HNRNPA2B1 (heterogeneous nuclear ribonucleoprotein A2/B1): strong (autosomal dominant, PanelApp Australia) PMID:23455423 PMID:23635965
- PABPN1 (poly(A) binding protein nuclear 1): definitive (autosomal dominant, Ambry Genetics); strong (autosomal dominant, Labcorp Genetics (formerly Invitae)) PMID:9462747 PMID:14645203; supportive (autosomal dominant, Orphanet) PMID:20301305
